Organism: Gallus gallus
Source: Gene Ontology annotations
Aspect: biological process
Evidence codes: IEA electronic annotation; ISS sequence or structural similarity

Genes annotated directly (2):
- CAPN3 (calpain 3): involved in, IEA; ISS
- THY1 (Thy-1 cell surface antigen): involved in, ISS

Genes annotated directly: involved in, IEA (6):
- GPER1 (G protein-coupled estrogen receptor 1)
- LOC107050773 (uncharacterized LOC107050773)
- PLCG1 (phospholipase C gamma 1)
- CEMIP (cell migration inducing hyaluronan binding protein)
- F2RL3 (F2R like thrombin/trypsin receptor 3)
- GSTO2 (glutathione S-transferase omega 2)

GO term: positive regulation of release of sequestered calcium ion into cytosol
Any process that activates or increases the frequency, rate or extent of the release into the cytosolic compartment of calcium ions sequestered in the endoplasmic reticulum or mitochondria.
Identifier: GO:0051281
Synonyms: positive regulation of cytosolic release of sequestered calcium ion (Ca2+); positive regulation of cytosolic release of stored calcium ion (Ca2+); positive regulation of release of stored calcium ion (Ca2+) into cytosol; up regulation of release of sequestered calcium ion into cytosol; up-regulation of release of sequestered calcium ion into cytosol; upregulation of release of sequestered calcium ion into cytosol
Parent terms: is a regulation of release of sequestered calcium ion into cytosol; is a positive regulation of calcium ion transmembrane transport
Regulates: positively regulates release of sequestered calcium ion into cytosol
